intellectual developmental disorder, X-linked, syndromic 37
Homo sapiens, GenCC gene-disease validity submissions

Identifier: MONDO:0958322

Genes (1):
- ZFX (zinc finger protein X-linked): limited (x-linked, Ambry Genetics); strong (x-linked, PanelApp Australia) PMID:26350204 PMID:26740508
